Heart - Left Ventricle Male 30-39
Homo sapiens, Enrichr library GTEx Tissues V8 2023

Set type: genes expressed above or below average in a tissue or tissue sample
Resource: https://gtexportal.org/home/

Up-regulated or higher (100):
- CDH2 (cadherin 2)
- KLHL31 (kelch like family member 31)
- CHCHD10 (coiled-coil-helix-coiled-coil-helix domain containing 10)
- CPT1B (carnitine palmitoyltransferase 1B)
- COQ10A (coenzyme Q10A)
- TENM2 (teneurin transmembrane protein 2)
- RNF207 (ring finger protein 207)
- MAPKAPK3 (MAPK activated protein kinase 3)
- NDUFA1 (NADH:ubiquinone oxidoreductase subunit A1)
- IDH2 (isocitrate dehydrogenase (NADP(+)) 2)
- SLC41A1 (solute carrier family 41 member 1)
- MDH1 (malate dehydrogenase 1)
- MYLK3 (myosin light chain kinase 3)
- PPM1K (protein phosphatase, Mg2+/Mn2+ dependent 1K)
- SCN5A (sodium voltage-gated channel alpha subunit 5)
- GJA3 (gap junction protein alpha 3)
- EIF1AY (eukaryotic translation initiation factor 1A Y-linked)
- SH3RF2 (SH3 domain containing ring finger 2)
- TMEM182 (transmembrane protein 182)
- MTUS2 (microtubule associated scaffold protein 2)
- DAND5 (DAN domain BMP antagonist family member 5)
- PKP2 (plakophilin 2)
- FGF18 (fibroblast growth factor 18)
- NEBL (nebulette)
- NUDT7 (nudix hydrolase 7)
- HSPB3 (heat shock protein family B (small) member 3)
- RYR2 (ryanodine receptor 2)
- TCF15 (transcription factor 15)
- PDE1C (phosphodiesterase 1C)
- BCO2 (beta-carotene oxygenase 2)
- SGCG (sarcoglycan gamma)
- ASB18 (ankyrin repeat and SOCS box containing 18)
- COX5A (cytochrome c oxidase subunit 5A)
- FHL2 (four and a half LIM domains 2)
- RBM20 (RNA binding motif protein 20)
- COX7A1 (cytochrome c oxidase subunit 7A1)
- UQCRC1 (ubiquinol-cytochrome c reductase core protein 1)
- FABP3 (fatty acid binding protein 3)
- CYC1 (cytochrome c1)
- MYL3 (myosin light chain 3)
- MYH7B (myosin heavy chain 7B)
- MYL2 (myosin light chain 2)
- SLC16A7 (solute carrier family 16 member 7)
- BZW2 (basic leucine zipper and W2 domains 2)
- PDHA1 (pyruvate dehydrogenase E1 subunit alpha 1)
- SMCO1 (single-pass membrane protein with coiled-coil domains 1)
- RD3L (RD3 like)
- COX6A2 (cytochrome c oxidase subunit 6A2)
- SMPX (small muscle protein X-linked)
- ASB15 (ankyrin repeat and SOCS box containing 15)
- NDUFAB1 (NADH:ubiquinone oxidoreductase subunit AB1)
- EIF1B (eukaryotic translation initiation factor 1B)
- XIRP1 (xin actin binding repeat containing 1)
- SLC4A3 (solute carrier family 4 member 3)
- FITM2 (fat storage inducing transmembrane protein 2)
- HHATL (hedgehog acyltransferase like)
- PLN (phospholamban)
- MYZAP (myocardial zonula adherens protein)
- NDUFS6 (NADH:ubiquinone oxidoreductase subunit S6)
- POPDC2 (popeye domain cAMP effector 2)
- MYOM2 (myomesin 2)
- KCNJ8 (potassium inwardly rectifying channel subfamily J member 8)
- CKMT2 (creatine kinase, mitochondrial 2)
- NKX2-5 (NK2 homeobox 5)
- TNNT2 (troponin T2, cardiac type)
- TECRL (trans-2,3-enoyl-CoA reductase like)
- ECSIT (ECSIT signaling integrator)
- TLL2 (tolloid like 2)
- LDHB (lactate dehydrogenase B)
- TMEM143 (transmembrane protein 143)
- NDUFB3 (NADH:ubiquinone oxidoreductase subunit B3)
- BSG (basigin (Ok blood group))
- S100A1 (S100 calcium binding protein A1)
- COQ9 (coenzyme Q9)
- SMYD2 (SET and MYND domain containing 2)
- LSMEM2 (leucine rich single-pass membrane protein 2)
- ACTC1 (actin alpha cardiac muscle 1)
- MT1HL1 (metallothionein 1H like 1)
- MYH7 (myosin heavy chain 7)
- TPM1 (tropomyosin 1)
- GOT1 (glutamic-oxaloacetic transaminase 1)
- FITM1 (fat storage inducing transmembrane protein 1)
- CCDC141 (coiled-coil domain containing 141)
- FGF12 (fibroblast growth factor 12)
- LRRC10 (leucine rich repeat containing 10)
- TNNI3K (TNNI3 interacting kinase)
- COX7B (cytochrome c oxidase subunit 7B)
- SDHA (succinate dehydrogenase complex flavoprotein subunit A)
- TNNI3 (troponin I3, cardiac type)
- CASQ2 (calsequestrin 2)
- HRC (histidine rich calcium binding protein)
- HSPB7 (heat shock protein family B (small) member 7)
- DECR1 (2,4-dienoyl-CoA reductase 1)
- DDO (D-aspartate oxidase)
- CSRP3 (cysteine and glycine rich protein 3)
- MPC1 (mitochondrial pyruvate carrier 1)
- MYOZ2 (myozenin 2)
- FHOD3 (formin homology 2 domain containing 3)
- SLC25A4 (solute carrier family 25 member 4)
- MYBPC3 (myosin binding protein C3)
